lysosome localization
Danio rerio, Gene Ontology annotations

Any process in which a lysosome is transported to, and/or maintained in, a specific location.

Identifier: GO:0032418
Synonyms: lysosome localisation
Parent terms: is a vacuolar localization
Child terms with annotated genes: mast cell degranulation (1)
Aspect: biological process
Evidence codes: IBA biological aspect of ancestor; IEA electronic annotation; ISS sequence or structural similarity

Genes annotated directly (7):
- arl8ba (ARF like GTPase 8Ba): involved in, ISS
- bloc1s2 (biogenesis of lysosomal organelles complex 1 subunit 2): involved in, IBA
- borcs5 (BLOC-1 related complex subunit 5): involved in, IEA; ISS; IBA
- borcs6 (BLOC-1 related complex subunit 6): involved in, IBA
- hps6 (HPS6 biogenesis of lysosomal organelles complex 2 subunit 3): involved in, IBA
- kxd1 (KxDL motif containing 1): involved in, ISS; IBA
- tmem106bb (transmembrane protein 106Bb): involved in, ISS

Further genes annotated to more specific terms (1):
- clnk (cytokine-dependent hematopoietic cell linker)
